# vacuolar proton-transporting V-type ATPase complex

Organism: Gallus gallus
Source: Gene Ontology annotations
Aspect: cellular component
Evidence codes: IBA biological aspect of ancestor; IEA electronic annotation

A proton-transporting two-sector ATPase complex found in the vacuolar membrane, where it acts as a proton pump to mediate acidification of the vacuolar lumen.

Genes annotated directly (6):
- ATP6V0D1 (ATPase H+ transporting V0 subunit d1): part of, IBA; IEA
- TCIRG1 (T-cell immune regulator 1, ATPase H+ transporting V0 subunit a3): part of, IBA
- ATP6V0A1 (ATPase H+ transporting V0 subunit a1): part of, IBA
- ATP6V0A4 (ATPase H+ transporting V0 subunit a4): part of, IBA; IEA
- ATP6V0A2 (ATPase H+ transporting V0 subunit a2): part of, IBA
- ATP6V0D2 (ATPase H+ transporting V0 subunit d2): part of, IBA; IEA

Genes annotated directly: part of, IEA (4):
TMEM199, ATP6V1G3, ATP6V1G1, ATP6AP2

Further genes annotated to more specific terms (10):
- ATP6V1A (ATPase H+ transporting V1 subunit A)
- ATP6V1D (ATPase H+ transporting V1 subunit D)
- ATP6V1H (ATPase H+ transporting V1 subunit H)
- ATP6V1C2 (ATPase H+ transporting V1 subunit C2)
- RNASEK (ribonuclease K)
- ATP6V1E1 (ATPase H+ transporting V1 subunit E1)
- ATP6V0C (ATPase H+ transporting V0 subunit c)
- ATP6V1B2 (ATPase H+ transporting V1 subunit B2)
- LOC776719 (V-type proton ATPase catalytic subunit A-like)
- ATP6V1C1 (ATPase H+ transporting V1 subunit C1)

Identifier: GO:0016471
Synonyms: vacuolar hydrogen-translocating V-type ATPase complex
Parent terms: is a proton-transporting V-type ATPase complex; part of vacuolar membrane
Child terms with annotated genes: vacuolar proton-transporting V-type ATPase, V0 domain (5); vacuolar proton-transporting V-type ATPase, V1 domain (9); lysosomal proton-transporting V-type ATPase complex (4)
